Organism: Homo sapiens
Source: Harmonizome dataset DisGeNET Gene-Disease Associations
Set type: disease
Association: gene-disease associations curated from genetic association studies
Measurement: genetic association by data aggregation from genome-wide association and other genetic association studies

Genes (92):
- ABCA1 (ATP binding cassette subfamily A member 1)
- ABCC5 (ATP binding cassette subfamily C member 5)
- ACD (ACD shelterin complex subunit and telomerase recruitment factor)
- ADM (adrenomedullin)
- AKR1C4 (aldo-keto reductase family 1 member C4)
- APOE (apolipoprotein E)
- AQP1 (aquaporin 1 (Colton blood group))
- ATOH7 (atonal bHLH transcription factor 7)
- BEST1 (bestrophin 1)
- BIRC6 (baculoviral IAP repeat containing 6)
- BRCA1 (BRCA1 DNA repair associated)
- C3 (complement C3)
- CALCRL (calcitonin receptor like receptor)
- CAT (catalase)
- CCL2 (C-C motif chemokine ligand 2)
- CCN2 (cellular communication network factor 2)
- CDC42 (cell division cycle 42)
- CHAT (choline O-acetyltransferase)
- CIAO3 (cytosolic iron-sulfur assembly component 3)
- CLU (clusterin)
- COL11A1 (collagen type XI alpha 1 chain)
- COL1A1 (collagen type I alpha 1 chain)
- CST3 (cystatin C)
- CTSD (cathepsin D)
- CYP1B1 (cytochrome P450 family 1 subfamily B member 1)
- CYP2B6 (cytochrome P450 family 2 subfamily B member 6)
- DBN1 (drebrin 1)
- DCLK3 (doublecortin like kinase 3)
- DCN (decorin)
- DPM2 (dolichyl-phosphate mannosyltransferase subunit 2, regulatory)
- EEIG1 (estrogen-induced osteoclastogenesis regulator 1)
- EIF2D (eukaryotic translation initiation factor 2D)
- ELN (elastin)
- EPDR1 (ependymin related 1)
- F2 (coagulation factor II, thrombin)
- FBLN7 (fibulin 7)
- FERMT2 (FERM domain containing kindlin 2)
- GLIS3 (GLIS family zinc finger 3)
- GSTM1 (glutathione S-transferase mu 1)
- HGF (hepatocyte growth factor)
- HLA-DPA1 (major histocompatibility complex, class II, DP alpha 1)
- HSPA4 (heat shock protein family A (Hsp70) member 4)
- HTR3C (5-hydroxytryptamine receptor 3C)
- HTR3D (5-hydroxytryptamine receptor 3D)
- IL1A (interleukin 1 alpha)
- IL1B (interleukin 1 beta)
- KDR (kinase insert domain receptor)
- KERA (keratocan)
- LGTN (ligatin)
- LOX (lysyl oxidase)
- LOXL1 (lysyl oxidase like 1)
- LOXL2 (lysyl oxidase like 2)
- LRP5 (LDL receptor related protein 5)
- MFRP (membrane frizzled-related protein)
- MINDY4 (MINDY lysine 48 deubiquitinase 4)
- MMP1 (matrix metallopeptidase 1)
- MMP9 (matrix metallopeptidase 9)
- MTHFR (methylenetetrahydrofolate reductase)
- MYOC (myocilin)
- MYRF (myelin regulatory factor)
- NEB (nebulin)
- NOS3 (nitric oxide synthase 3)
- NT5E (5'-nucleotidase ecto)
- NTF4 (neurotrophin 4)
- OGG1 (8-oxoguanine DNA glycosylase)
- OPA3 (outer mitochondrial membrane lipid metabolism regulator OPA3)
- OPTN (optineurin)
- PACC1 (proton activated chloride channel 1)
- PARL (presenilin associated rhomboid like)
- PCMTD1 (protein-L-isoaspartate (D-aspartate) O-methyltransferase domain containing 1)
- PDE5A (phosphodiesterase 5A)
- PDIA5 (protein disulfide isomerase family A member 5)
- PEX19 (peroxisomal biogenesis factor 19)
- PLEKHA7 (pleckstrin homology domain containing A7)
- PLXNA2 (plexin A2)
- PRSS56 (serine protease 56)
- RAC1 (Rac family small GTPase 1)
- RUNX1T1 (RUNX1 partner transcriptional co-repressor 1)
- SLC7A7 (solute carrier family 7 member 7)
- SOD2 (superoxide dismutase 2)
- SPARC (secreted protein acidic and cysteine rich)
- SPP1 (secreted phosphoprotein 1)
- ST18 (ST18 C2H2C-type zinc finger transcription factor)
- TFAP2B (transcription factor AP-2 beta)
- TGFB1 (transforming growth factor beta 1)
- TGFB2 (transforming growth factor beta 2)
- THBS1 (thrombospondin 1)
- TMCO1 (transmembrane and coiled-coil domains 1)
- TP53 (tumor protein p53)
- TXNRD2 (thioredoxin reductase 2)
- VSX2 (visual system homeobox 2)
- ZNRF3 (zinc and ring finger 3)

Gene set: Angle Closure Glaucoma
Link: https://www.disgenet.org/browser/0/1/0/C0017605
